Organism: Homo sapiens
Source: miEAA, NPInter mature

microRNAs (29):
- hsa-miR-124-3p
- hsa-miR-125a-3p
- hsa-miR-130a-3p
- hsa-miR-136-3p
- hsa-miR-145-3p
- hsa-miR-181a-3p
- hsa-miR-181b-5p
- hsa-miR-181c-3p
- hsa-miR-181d-5p
- hsa-miR-1972
- hsa-miR-205-3p
- hsa-miR-23a-3p
- hsa-miR-23b-3p
- hsa-miR-30a-3p
- hsa-miR-30d-3p
- hsa-miR-30e-3p
- hsa-miR-3123
- hsa-miR-3154
- hsa-miR-3179
- hsa-miR-335-3p
- hsa-miR-340-5p
- hsa-miR-4255
- hsa-miR-4262
- hsa-miR-4311
- hsa-miR-4315
- hsa-miR-485-3p
- hsa-miR-493-3p
- hsa-miR-579-3p
- hsa-miR-664a-3p

microRNA set: GGCT
